GO term: regulation of intracellular mRNA localization
Species: Mus musculus
Database: Gene Ontology annotations
Description: Any process that modulates the frequency, rate or extent of intracellular mRNA localization.
Identifier: GO:1904580
Synonyms: regulation of establishment and maintenance of intracellular RNA localization; regulation of intracellular mRNA localisation; regulation of mRNA localization, intracellular
Parent terms: is a regulation of localization
Regulates: regulates intracellular mRNA localization
Child terms with annotated genes: positive regulation of intracellular mRNA localization (3)
Aspect: biological process
Evidence codes: IEA electronic annotation; ISO sequence orthology

Genes annotated directly (4):
- Pum2 (pumilio RNA-binding family member 2): involved in, ISO
- Htt (huntingtin): involved in, ISO
- Ppp1r21 (protein phosphatase 1, regulatory subunit 21): involved in, IEA; ISO
- Hnrnpab (heterogeneous nuclear ribonucleoprotein A/B): involved in, ISO

Further genes annotated to more specific terms (3):
Dhx36 Zfp36 Zfp36l1
